# PMC2537559__F3

Organism: Homo sapiens
Source: Harmonizome dataset PFOCR Pathway Figure Associations 2024
Set type: pathway
Association: protein-pathway associations extracted from figures in published literature
Measurement: association by literature curation

Glycolysis pathway (Pathway Figure Optical Character Recognition, )

Genes (9):
CS ENO1 ENO2 ENO3 LDHA LDHB LDHC PGAM1 PGAM2

Study: PMC2537559
Link: https://pfocr.wikipathways.org/figures/PMC2537559__F3.html
